# hypomyelinating leukodystrophy 10

Organism: Homo sapiens
Source: Rat Genome Database disease ontology annotations
Evidence codes: IAGP association of genotype and phenotype

A hypomyelinating leukodystrophy characterized by autosomal recessive inheritance of progressive postnatal microcephaly, severely delayed psychomotor development and hypomyelination that has material basis in homozygous mutation in the PYCR2 gene on chromosome 1q42.

Genes annotated directly (1):
- PYCR2 (pyrroline-5-carboxylate reductase 2): IAGP from ClinVar; IAGP from OMIM; IAGP from ClinVar PMID:25741868; 1 more

Identifier: DOID:0060788
Synonyms: HLD10
Parent terms: is a autosomal recessive disease; is a hypomyelinating leukodystrophy
